GO term: response to dithiothreitol
Species: Mus musculus
Database: Gene Ontology annotations
Description: Any process that results in a change in state or activity of a cell or an organism (in terms of movement, secretion, enzyme production, gene expression, etc.) as a result of a dithiothreitol stimulus.
Identifier: GO:0072720
Synonyms: response to 1,4-dithiothreitol; response to DTT
Parent terms: is a response to oxygen-containing compound
Child terms with annotated genes: cellular response to dithiothreitol (1)
Aspect: biological process
Evidence codes: IEA electronic annotation; ISO sequence orthology

Genes annotated directly (1):
- Kat7 (K(lysine) acetyltransferase 7): involved in, IEA; ISO

Further genes annotated to more specific terms (1):
Cers1
